# ferredoxin-NADP+ reductase activity

Organism: Pseudomonas aeruginosa PAO1
Source: Gene Ontology annotations
Aspect: molecular function
Evidence codes: EXP inferred from experiment; IEA electronic annotation

Catalysis of the reaction: 2 reduced [2Fe-2S]-[ferredoxin] + NADP+ + H+ = 2 oxidized [2Fe-2S]-[ferredoxin] + NADPH.

Genes annotated directly (2):
- PA4615 (oxidoreductase): enables, IEA
- fpr (ferredoxin-NADP reductase): enables, EXP PMID:17915950; IEA

Identifier: GO:0004324
Synonyms: ferredoxin-NADP reductase activity
Parent terms: is a ferredoxin-[NAD(P)H] reductase activity
